Organism: Homo sapiens
Source: DSigDB
Evidence: approved drug, PubChem bioassay activity

Targets (23):
- GABRA1 (gamma-aminobutyric acid type A receptor subunit alpha1)
- GABRA2 (gamma-aminobutyric acid type A receptor subunit alpha2)
- GABRA3 (gamma-aminobutyric acid type A receptor subunit alpha3)
- GABRA4 (gamma-aminobutyric acid type A receptor subunit alpha4)
- GABRA5 (gamma-aminobutyric acid type A receptor subunit alpha5)
- GABRA6 (gamma-aminobutyric acid type A receptor subunit alpha6)
- GABRB1 (gamma-aminobutyric acid type A receptor subunit beta1)
- GABRB2 (gamma-aminobutyric acid type A receptor subunit beta2)
- GABRB3 (gamma-aminobutyric acid type A receptor subunit beta3)
- GABRD (gamma-aminobutyric acid type A receptor subunit delta)
- GABRE (gamma-aminobutyric acid type A receptor subunit epsilon)
- GABRG1 (gamma-aminobutyric acid type A receptor subunit gamma1)
- GABRG2 (gamma-aminobutyric acid type A receptor subunit gamma2)
- GABRG3 (gamma-aminobutyric acid type A receptor subunit gamma3)
- GABRP (gamma-aminobutyric acid type A receptor subunit pi)
- GABRQ (gamma-aminobutyric acid type A receptor subunit theta)
- GLRA1 (glycine receptor alpha 1)
- GLRB (glycine receptor beta)
- KCNK10 (potassium two pore domain channel subfamily K member 10)
- KCNK18 (potassium two pore domain channel subfamily K member 18)
- KCNK2 (potassium two pore domain channel subfamily K member 2)
- KCNK3 (potassium two pore domain channel subfamily K member 3)
- KCNK9 (potassium two pore domain channel subfamily K member 9)

Compound: DESFLURANE
